Organism: Drosophila melanogaster
Source: FlyBase gene groups

M3 metallopeptidases (M3P) (1):
CG7791

M3 non-peptidase homologs (M3-NPH) (1):
- CG11771 (uncharacterized protein)

Gene group: Peptidase family m3 (M3)
Identifier: FBgg0001517
Child terms with annotated genes: M3 metallopeptidases (M3P) (1); M3 non-peptidase homologs (M3-NPH) (1)
